PSMF1
Homo sapiens, Harmonizome dataset Pathway Commons Protein-Protein Interactions

proteasome (prosome, macropain) inhibitor subunit 1 (PI31). The 26S proteasome is a multicatalytic proteinase complex with a highly ordered structure composed of 2 complexes, a 20S core and a 19S regulator. The 20S core is composed of 4 rings of 28 non-identical subunits; 2 rings are composed of 7 alpha subunits and 2 rings are composed of 7 beta subunits. The 19S regulator is composed of a base, which contains 6 ATPase subunits and 2 non-ATPase subunits, and a lid, which contains up to 10 non-ATPase subunits. Proteasomes are distributed throughout eukaryotic cells at a high concentration and cleave peptides in an ATP/ubiquitin-dependent process in a non-lysosomal pathway. An essential function of a modified proteasome, the immunoproteasome, is the processing of class I MHC peptides. This gene encodes a protein that inhibits the activation of the proteasome by the 11S and 19S regulators. Alternative transcript variants have been identified for this gene. [provided by RefSeq, Jul 2008] (NCBI Entrez Gene Database, 9491)

Link: http://www.ncbi.nlm.nih.gov/gene/9491
Set type: interacting protein
Association: protein-protein associations from low-throughput or high-throughput protein-protein interaction data
Measurement: association by data aggregation

Genes (96):
- PDLIM7 (PDZ and LIM domain 7)
- FBXO7 (F-box protein 7)
- PPP2R5B (protein phosphatase 2 regulatory subunit B'beta)
- BUB1B (BUB1 mitotic checkpoint serine/threonine kinase B)
- BUB3 (BUB3 mitotic checkpoint protein)
- UBC (ubiquitin C)
- PPP2R5D (protein phosphatase 2 regulatory subunit B'delta)
- KLHL12 (kelch like family member 12)
- ELOC (elongin C)
- CCNE1 (cyclin E1)
- CCNE2 (cyclin E2)
- BTRC (beta-transducin repeat containing E3 ubiquitin protein ligase)
- TNKS2 (tankyrase 2)
- HECW1 (HECT, C2 and WW domain containing E3 ubiquitin protein ligase 1)
- SKP2 (S-phase kinase associated protein 2)
- CDK2 (cyclin dependent kinase 2)
- CDC23 (cell division cycle 23)
- UBE2D1 (ubiquitin conjugating enzyme E2 D1)
- RBFOX1 (RNA binding fox-1 homolog 1)
- RNF146 (ring finger protein 146)
- APC (APC regulator of Wnt signaling pathway)
- ANAPC11 (anaphase promoting complex subunit 11)
- GSK3B (glycogen synthase kinase 3 beta)
- CCNA2 (cyclin A2)
- LDOC1 (LDOC1 regulator of NFKB signaling)
- MAD2L1 (mitotic arrest deficient 2 like 1)
- UBA52 (ubiquitin A-52 residue ribosomal protein fusion product 1)
- QKI (QKI, KH domain containing RNA binding)
- AXIN1 (axin 1)
- CDK1 (cyclin dependent kinase 1)
- CCNA1 (cyclin A1)
- RNF126 (ring finger protein 126)
- CDC26 (cell division cycle 26)
- CD2BP2 (CD2 cytoplasmic tail binding protein 2)
- CUL5 (cullin 5)
- NUMB (NUMB endocytic adaptor protein)
- OAZ3 (ornithine decarboxylase antizyme 3)
- RBMX (RNA binding motif protein X-linked)
- PPP2CA (protein phosphatase 2 catalytic subunit alpha)
- SUFU (SUFU negative regulator of hedgehog signaling)
- HOOK2 (hook microtubule tethering protein 2)
- SMURF2 (SMAD specific E3 ubiquitin protein ligase 2)
- ANAPC7 (anaphase promoting complex subunit 7)
- CUL3 (cullin 3)
- RPS27A (ribosomal protein S27a)
- PPP2R5A (protein phosphatase 2 regulatory subunit B'alpha)
- RBX1 (ring-box 1)
- ITCH (itchy E3 ubiquitin protein ligase)
- PSMA7 (proteasome 20S subunit alpha 7)
- PSMA2 (proteasome 20S subunit alpha 2)
- AMER1 (APC membrane recruitment protein 1)
- TNKS (tankyrase)
- REL (REL proto-oncogene, NF-kB subunit)
- CDC16 (cell division cycle 16)
- CCDC85B (coiled-coil domain containing 85B)
- ANAPC2 (anaphase promoting complex subunit 2)
- ANAPC4 (anaphase promoting complex subunit 4)
- DVL3 (dishevelled segment polarity protein 3)
- PPP2R1A (protein phosphatase 2 scaffold subunit Aalpha)
- BEND7 (BEN domain containing 7)
- CUL1 (cullin 1)
- ANAPC5 (anaphase promoting complex subunit 5)
- KHDRBS3 (KH RNA binding domain containing, signal transduction associated 3)
- RELA (RELA proto-oncogene, NF-kB subunit)
- PPP2R5E (protein phosphatase 2 regulatory subunit B'epsilon)
- PAK5 (p21 (RAC1) activated kinase 5)
- CTBP2 (C-terminal binding protein 2)
- UBB (ubiquitin B)
- CSNK1A1 (casein kinase 1 alpha 1)
- OAZ1 (ornithine decarboxylase antizyme 1)
- UBE2C (ubiquitin conjugating enzyme E2 C)
- ANAPC1 (anaphase promoting complex subunit 1)
- PPP2R1B (protein phosphatase 2 scaffold subunit Abeta)
- MAGEA11 (MAGE family member A11)
- UBE2E1 (ubiquitin conjugating enzyme E2 E1)
- CKS1B (CDC28 protein kinase regulatory subunit 1B)
- PRICKLE1 (prickle planar cell polarity protein 1)
- ELOB (elongin B)
- SEM1 (SEM1 26S proteasome subunit)
- OAZ2 (ornithine decarboxylase antizyme 2)
- CDC20 (cell division cycle 20)
- RBFOX2 (RNA binding fox-1 homolog 2)
- RALYL (RALY RNA binding protein like)
- ANAPC10 (anaphase promoting complex subunit 10)
- CDC27 (cell division cycle 27)
- PPP2R5C (protein phosphatase 2 regulatory subunit B'gamma)
- PPP2CB (protein phosphatase 2 catalytic subunit beta)
- GLI3 (GLI family zinc finger 3)
- TRAF2 (TNF receptor associated factor 2)
- TAF1 (TATA-box binding protein associated factor 1)
- HNRNPD (heterogeneous nuclear ribonucleoprotein D)
- RHOXF2 (Rhox homeobox family member 2)
- NUDT21 (nudix hydrolase 21)
- SKP1 (S-phase kinase associated protein 1)
- NFKB1 (nuclear factor kappa B subunit 1)
- FZR1 (fizzy and cell division cycle 20 related 1)
